# hepatic steatosis

Organism: Mus musculus
Source: Mouse Genome Informatics, Mammalian Phenotype annotations of single-gene genotypes

an accumulation of fat deposits in the liver

Genes whose perturbation gives this phenotype (199):
- Abcg1: Abcg1<tm1Dgen>/Abcg1<tm1Dgen> PMID:16054053
- Abcg2 (ATP binding cassette subfamily G member 2 (Junior blood group)): Abcg2<em1Omw>/Abcg2<em1Omw> PMID:32488095
- Abhd5: Abhd5<tm1.1Rze>/Abhd5<tm1.1Rze> PMID:20023287
- Acadl: Acadl<tm1Uab>/Acadl<tm1Uab> PMID:9861014
- Acads: Acads<del-J>/Acads<del-J> PMID:2919115
- Acadvl: Acadvl<tm1Uab>/Acadvl<tm1Uab> PMID:11590124
- Adk: Adk<tm1Bois>/Adk<tm1Bois> PMID:11997462
- Agpat2: Agpat2<tm1Garg>/Agpat2<tm1Garg> PMID:19187773
- Agpat5: Agpat5<Gt(OST62319)Lex>/Agpat5<Gt(OST62319)Lex>
- Akr1b7 (aldo-keto reductase family 1, member B7): Akr1b7<tm1.1Anm>/Akr1b7<tm1.1Anm> PMID:22851578
- Aldh1l2: Aldh1l2<tm2e(KOMP)Wtsi>/Aldh1l2<tm2e(KOMP)Wtsi> PMID:33168096
- Aldob: Aldob<tm1(KOMP)Vlcg>/Aldob<tm1(KOMP)Vlcg> PMID:25637246
- Alms1: Alms1<foz>/Alms1<foz> PMID:16516152; Alms1<L2131X>/Alms1<L2131X> PMID:17206865
- Amfr: Amfr<Gt(IST12797A11)Tigm>/Amfr<Gt(IST12797A11)Tigm> PMID:25789613
- Apc: Apc<Min>/Apc<+> PMID:14522940; Apc<tm2Tno>/Apc<+> PMID:14522940
- Apob: Apob<tm1.1Zc>/Apob<tm1.1Zc> PMID:10893242; Apob<tm1.1Zc>/Apob<+> PMID:10893242; Apob<tm1Zc>/Apob<tm1Zc> PMID:11839763; 2 more
- Arnt2: Arnt2<em1Btlr>/Arnt2<em1Btlr> PMID:30563851
- Atf6: Atf6<tm1.1Rjk>/Atf6<tm1.1Rjk> PMID:17765679
- Atxn2: Atxn2<tm1Plt>/Atxn2<tm1Plt> PMID:16293225; Atxn2<tm1.1Aub>/Atxn2<tm1.1Aub> PMID:18250099
- Bag3: Bag3<tm1.1Jhl>/Bag3<tm1.1Jhl> PMID:18840758
- Bbs2: Bbs2<tm1Vcs>/Bbs2<tm1Vcs> PMID:15539463
- Bbs4: Bbs4<Gt1Nk>/Bbs4<Gt1Nk> PMID:16794820
- Bhmt (betaine-homocysteine methyltransferase): Bhmt<tm1.2Zei>/Bhmt<tm1.2Zei> PMID:21878621
- Brd2: Brd2<Gt(RRT234)Byg>/Brd2<+> PMID:19883376
- Brip1: Brip1<Gt(RRI409)Byg>/Brip1<Gt(RRI409)Byg> PMID:26637282
- Bscl2 (BSCL2 lipid droplet biogenesis associated, seipin): Bscl2<tm1.1Lchan>/Bscl2<tm1.1Lchan> PMID:22269949; Bscl2<tm1Geno>/Bscl2<tm1Geno> PMID:23680914
- C1qtnf1: C1qtnf1<tm1Lex>/C1qtnf1<tm1Lex> PMID:27555298
- C1qtnf9: C1qtnf9<tm1(KOMP)Vlcg>/C1qtnf9<tm1(KOMP)Vlcg> PMID:24473438
- C2cd5: C2cd5<Gt(IST12020E4)Tigm>/C2cd5<Gt(IST12020E4)Tigm> PMID:29378832
- C3: C3<tm1Crr>/C3<tm1Crr> PMID:19620784
- C5ar2: C5ar2<tm1Gdy>/C5ar2<tm1Gdy> PMID:19620784
- Cavin3: Cavin3<tm1Pemi>/Cavin3<tm1Pemi> PMID:24069528
- Cbs: Cbs<tm1Unc>/Cbs<tm1Unc> PMID:15887121
- Cdkn1a: Cdkn1a<tm1(HBsAg)Xya>/Cdkn1a<tm1(HBsAg)Xya> PMID:14767984; Cdkn1a<tm2(HBx)Xya>/Cdkn1a<tm2(HBx)Xya> PMID:14767984; Cdkn1a<tm1(HBsAg)Xya>/Cdkn1a<+> PMID:14767984; 1 more
- Cebpa: Cebpa<tm1Timc>/Cebpa<tm1Timc> PMID:20516642
- Ces1g: Ces1g<tm1Reli>/Ces1g<tm1Reli> PMID:22806626
- Clock: Clock<m1Jt>/Clock<m1Jt> PMID:15845877
- Cpt1c: Cpt1c<tm1Mdln>/Cpt1c<tm1Mdln> PMID:16651524
- Cspg4: Cspg4<tm1Wbst>/Cspg4<tm1Wbst> PMID:22295099
- Cyp19a1: Cyp19a1<tm1Toda>/Cyp19a1<tm1Toda> PMID:10862797; Cyp19a1<tm1Esi>/Cyp19a1<tm1Esi> PMID:11070087
- Cyp2e1: Cyp2e1<tm1Gonz>/Cyp2e1<tm1Gonz> PMID:10772651
- Ddit3: Ddit3<tm2.1Dron>/Ddit3<tm2.1Dron> PMID:24662293
- Dlk1: Dlk1<tm1Hsul>/Dlk1<tm1Hsul> PMID:12101250
- Dnajc7: Dnajc7<tm1.2Neg>/Dnajc7<tm1.2Neg> PMID:25542016
- Ebf1: Ebf1<tm1Rug>/Ebf1<tm1Rug> PMID:19130908
- Elovl5: Elovl5<Gt(DTM098)Byg>/Elovl5<Gt(DTM098)Byg> PMID:18838740
- Elovl6: Elovl6<Gt(OST222498)Lex>/Elovl6<Gt(OST222498)Lex> PMID:17906635
- Enho: Enho<tm1.1Butl>/Enho<tm1.1Butl> PMID:22318315; Enho<tm1.1Butl>/Enho<+> PMID:22318315
- Epm2a: Epm2a<tm1Kzy>/Epm2a<tm1Kzy> PMID:21493628
- Epm2aip1 (EPM2A interacting protein 1): Epm2aip1<Gt(BA0314)Wtsi>/Epm2aip1<Gt(BA0314)Wtsi> PMID:24142699
- Ercc1: Ercc1<tm1Jhjh>/Ercc1<tm1Jhjh> PMID:17183314
- Fdx1 (ferredoxin 1): Fdx1<tm1Xch>/Fdx1<+> PMID:38251655
- Fdx2: Fdx2<em1(IMPC)Rbrc>/Fdx2<em1(IMPC)Rbrc> PMID:39732391; Fdx2<em1(IMPC)Rbrc>/Fdx2<+> PMID:39732391
- Fdxr: Fdxr<tm1Xch>/Fdxr<+> PMID:28747430
- Ffar4: Ffar4<tm1Gdds>/Ffar4<tm1Gdds> PMID:22343897
- Fgf21: Fgf21<tm1Emf>/Fgf21<tm1Emf> PMID:19819944
- Fhip2b: Fhip2b<em1Wwan>/Fhip2b<em1Wwan> PMID:32289885
- Fstl3: Fstl3<tm1Alsc>/Fstl3<tm1Alsc> PMID:17229845
- G6pc1: G6pc1<tm1Jyc>/G6pc1<tm1Jyc> PMID:8640227; G6pc1<em1Jyc>/G6pc1<em1Jyc> PMID:33359667
- Gck: Gck<tm1Tka>/Gck<tm1Tka> PMID:8530440; Gck<Rgsc210>/Gck<Rgsc210> PMID:15102714; Gck<Rgsc392>/Gck<Rgsc392> PMID:15102714; 3 more
- Gk: Gk<tm1Wjc>/Y PMID:9302256
- Gm26330 (predicted gene, 26330): Gm26330<em1Liuq>/Gm26330<em1Liuq> PMID:37329887
- Gna11: Gna11<tm1Soff>/Gna11<tm1Soff> PMID:21357625
- Gnmt (glycine N-methyltransferase): Gnmt<tm1Ymac>/Gnmt<tm1Ymac> PMID:19035462
- Golm1 (golgi membrane protein 1): Golm1<Gt(KST273)Byg>/Golm1<Gt(KST273)Byg> PMID:18830387
- Gprc6a: Gprc6a<tm1Ldq>/Gprc6a<tm1Ldq> PMID:19050760
- Gpx7: Gpx7<tm1Whle>/Gpx7<tm1Whle> PMID:23123197
- Gstz1: Gstz1<tm1Jmfc>/Gstz1<tm1Jmfc> PMID:12052898
- Gucy2c: Gucy2c<tm1Gar>/Gucy2c<tm1Gar> PMID:21865642
- Hadha: Hadha<tm1Jib>/Hadha<+> PMID:15887119; Hadha<tm1Jib>/Hadha<tm1Jib> PMID:11390422
- Hadhb: Hadhb<m1Ytc>/Hadhb<m1Ytc> PMID:17116638
- Helz2 (helicase with zinc finger 2, transcriptional coactivator): Helz2<tm1Tesa>/Helz2<tm1Tesa> PMID:25004093
- Hmgcs2: Hmgcs2<em1(IMPC)Tcp>/Hmgcs2<em1(IMPC)Tcp> PMID:35421611
- Hnf1a: Hnf1a<tm1Mya>/Hnf1a<tm1Mya> PMID:8598044; Hnf1a<tm1.1Ylee>/Hnf1a<tm2Ylee> PMID:12529398; Hnf1a<tm2Mya>/Hnf1a<tm2Mya> PMID:8598044
- Hnf4a: Hnf4a<tm2.1Mwei>/Hnf4a<tm2.1Mwei> PMID:16498401
- Hprt1: Hprt1<tm1Detl>/Hprt1<tm1Detl> PMID:9413985; Hprt1<tm1Detl>/Y PMID:9413985
- Hsd11b1: Hsd11b1<tm1Yko>/Hsd11b1<tm1Yko> PMID:11546766
- Hsd17b13 (hydroxysteroid (17-beta) dehydrogenase 13): Hsd17b13<tm1Lex>/Hsd17b13<tm1Lex> PMID:29401633
- Igf2bp1: Igf2bp1<Gt(OST33739)Lex>/Igf2bp1<Gt(OST33739)Lex> PMID:15121863
- Igfbp1: Igfbp1<tm1Taub>/Igfbp1<tm1Taub> PMID:12511596
- Iigp1c: Iigp1c<M1Btlr>/Iigp1c<M1Btlr> PMID:35842425; Iigp1c<em1Btlr>/Iigp1c<em1Btlr> PMID:35842425
- Ins2: Ins2<tm1Delt>/Ins2<+> PMID:15587270
- Insr: Insr<tm1Dac>/Insr<tm1Dac> PMID:8528241; Insr<tm1Jja>/Insr<tm1Jja> PMID:12459269
- Kbtbd2: Kbtbd2<m1Btlr>/Kbtbd2<m1Btlr> PMID:27708159
- Kdm3a: Kdm3a<tm1.1Yzha>/Kdm3a<tm1.1Yzha> PMID:19194461
- Kit: Kit<Mhdasco5>/Kit<Mhdasco5> PMID:17612398; Kit<Whc1>/Kit<Whc1> PMID:17612398; Kit<tm1Alf>/Kit<Mhdasow3> PMID:17612398; 1 more
- Kmt2b: Kmt2b<Gena263>/Kmt2b<+> PMID:23826075
- Krt18: Krt18<tm1Tmm>/Krt18<tm1Tmm> PMID:27689336; Krt18<tm1Tmm>/Krt18<+> PMID:27689336
- Krt8 (keratin 8): Krt8<tm1Rgo>/Krt8<tm1Rgo> PMID:14576356
- Lcn2 (lipocalin 2): Lcn2<tm1Aade>/Lcn2<tm1Aade> PMID:20332347
- Ldlr: Ldlr<tm1Her>/Ldlr<tm1Her> PMID:17960025; Ldlr<tm1Her>/Ldlr<tm1Her> PMID:12937162
- Lep: Lep<ob>/Lep<ob> PMID:25144618; Lep<ob>/Lep<ob> PMID:17465682; Lep<m1Yst>/Lep<m1Yst> PMID:21151569; 1 more
- Lepr: Lepr<db-9J>/Lepr<db-9J>; Lepr<db-lb>/Lepr<db-lb> PMID:21346177; Lepr<m1Clo>/Lepr<m1Clo>; 2 more
- Letmd1: Letmd1<em1Mbp>/Letmd1<em1Mbp> PMID:34910916
- Lexis1: Lexis1<tm1.1Pton>/Lexis1<tm1.1Pton> PMID:27251289
- Lgals3: Lgals3<tm1Ftl>/Lgals3<tm1Ftl> PMID:17029217
- Lipa: Lipa<tm1Hodu>/Lipa<tm1Hodu> PMID:11290820
- Lipi (lipase I): Lipi<lpd1>/Lipi<lpd1> PMID:9499429
- Lmna (lamin A): Lmna<em1Fenz>/Lmna<+> PMID:36583724
- Lpin1: Lpin1<fld-2J>/Lpin1<fld-2J> PMID:11138012
- Lrp6: Lrp6<tm1Arma>/Lrp6<tm1Arma> PMID:24506864
- Lta: Lta/Tnf<tm1Eug>/Lta/Tnf<tm1Eug> PMID:16406654
- Lztfl1: Lztfl1<tm1.3Zpl>/Lztfl1<tm1.3Zpl> PMID:30423168
- Man2c1: Man2c1<tm1.1Tbec>/Man2c1<tm1.1Tbec> PMID:24550399; Man2c1<tm1.1Tbec>/Man2c1<+> PMID:24550399
- Mc4r: Mc4r<tm1Matsu>/Mc4r<tm1Matsu> PMID:31990961
- Mgat4a: Mgat4a<tm1.1Jxm>/Mgat4a<tm1.1Jxm> PMID:16377570
- Mir122 (microRNA 122): Mir122<tm1.1Kgh>/Mir122<tm1.1Kgh> PMID:22820288; Mir122<tm1.1Apts>/Mir122<tm1.1Apts> PMID:22820290
- Mmut: Mmut<tm1Cpv>/Mmut<tm1Cpv> PMID:19088183
- mpc186H: mpc186H/mpc186H PMID:27534441
- Mrap2: Mrap2<tm1.1Maj>/Mrap2<tm1.1Maj> PMID:23869016
- Mrps34: Mrps34<m1Anu>/Mrps34<m1Anu> PMID:25816300
- Mss51: Mss51<tm1(KOMP)Vlcg>/Mss51<tm1(KOMP)Vlcg> PMID:29913553
- mt-Tl1: mt-Tl1<m1Jiha> PMID:35998911
- Mttp: Mttp<tm1Sgy>/Mttp<+> PMID:9671739
- Nadk2: Nadk2<tm1a(EUCOMM)Wtsi>/Nadk2<tm1a(EUCOMM)Wtsi> PMID:28923496
- Ncoa5 (nuclear receptor coactivator 5): Ncoa5<tm1Hxia>/Ncoa5<+> PMID:24332041
- Neil1 (nei endonuclease VIII-like 1 (E. coli)): Neil1<tm1Rsld>/Neil1<tm1Rsld> PMID:16446448
- Neu2: Neu2<em1Kyp>/Neu2<em1Kyp> PMID:35217678
- Nlrp3: Nlrp3<tm1Bhk>/Nlrp3<tm1Bhk> PMID:28939830
- Nmf15: Nmf15/Nmf15<+>
- Nmu: Nmu<tm1Mko>/Nmu<tm1Mko> PMID:15448684
- Nos3: Nos3<tm1Plh>/Nos3<tm1Plh> PMID:18206129
- Npbwr1: Npbwr1<tm1Rck>/Npbwr1<tm1Rck> PMID:12925742
- Npc1: Npc1<m1N>/Npc1<m1N> PMID:15790756
- Npy5r: Npy5r<tm1Rpa>/Npy5r<tm1Rpa> PMID:9623983
- Npy6r: Npy6r<tm1Hhzg>/Npy6r<tm1Hhzg> PMID:24411939
- Nr1h3: Nr1h3<tm1Djm>/Nr1h3<tm1Djm> PMID:9630215; Nr1h3<tm1Wexi>/Nr1h3<tm1Wexi> PMID:19717840
- Nr1h4: Nr1h4<tm1Gonz>/Nr1h4<tm1Gonz> PMID:11030617; Nr1h4<tm1.1Mbj>/Nr1h4<tm1.1Mbj> PMID:23700488
- Nucks1 (nuclear casein kinase and cyclin-dependent kinase substrate 1): Nucks1<tm1.2Vter>/Nucks1<tm1.2Vter> PMID:24931609
- Oca2: Oca2<p-30PUb>/Oca2<p-x> PMID:15051828
- Oma1: Oma1<tm1Otin>/Oma1<tm1Otin> PMID:22433842
- Orm2: Orm2<em1Bcgen>/Orm2<em1Bcgen> PMID:36050503
- Osmr: Osmr<tm1Mtan>/Osmr<tm1Mtan> PMID:24695736
- Pank1: Pank1<tm1.1Suja>/Pank1<tm1.1Suja> PMID:20559429
- Pcca: Pcca<tm1Tmiy>/Pcca<tm1Tmiy> PMID:11461925
- Pck1: Pck1<tm1Rwh>/Pck1<tm1Rwh> PMID:16300682
- Pemt: Pemt<tm1J>/Pemt<tm1J> PMID:12668679
- Pex11a (peroxisomal biogenesis factor 11 alpha): Pex11a<tm1Itl>/Pex11a<tm1Itl> PMID:23169785
- Pex2: Pex2<tm1Plf>/Pex2<tm1Plf> PMID:12746876
- Pex7: Pex7<tm1Nbra>/Pex7<tm1Nbra> PMID:20060764
- Pgrmc1: Pgrmc1<em1Ejho>/Pgrmc1<em1Ejho> PMID:30356113
- Pik3c2g: Pik3c2g<tm1Ehi>/Pik3c2g<tm1Ehi> PMID:26100075
- Pitx3: Pitx3<eyl>/Pitx3<eyl> PMID:20033184
- Pla2g12b: Pla2g12b<hlb218>/Pla2g12b<hlb218> PMID:22912808
- Pla2g15: Pla2g15<tm1.1Jash>/Pla2g15<tm1.1Jash> PMID:16880524
- Plaat3: Plaat3<tm1.1Hsul>/Plaat3<tm1.1Hsul> PMID:19136964
- Pnpla2: Pnpla2<tm1Rze>/Pnpla2<tm1Rze> PMID:16675698
- Pnpla3: Pnpla3<tm1.1Hobb>/Pnpla3<tm1.1Hobb> PMID:24917523; Pnpla3<tm2.1Hobb>/Pnpla3<tm2.1Hobb> PMID:24917523
- Por: Por<tm2Ding>/Por<tm2Ding> PMID:15328377
- Pou3f2: Pou3f2<tm1Tno>/Pou3f2<tm1Tno> PMID:8543155
- Ppara: Ppara<tm1Gonz>/Ppara<tm1Gonz> PMID:7539101; Ppara<tm1Gonz>/Ppara<tm1Gonz> PMID:10377439; Ppara<tm1Gonz>/Ppara<tm1Gonz> PMID:11495927
- Pparg: Pparg<tm1Avp>/Pparg<+> PMID:17003330
- Ppargc1a: Ppargc1a<tm1Dpk>/Ppargc1a<tm1Dpk> PMID:15760270
- Ppargc1b: Ppargc1b<tm1.1Avp>/Ppargc1b<tm1.1Avp> PMID:17090215
- Prkag2: Prkag2<tm1.1Geno>/Prkag2<tm1.1Geno> PMID:27133129
- Prlh: Prlh<tm1Taon>/Prlh<tm1Taon> PMID:19033670
- Prox1: Prox1<tm1Gco>/Prox1<+> PMID:16170315
- Ptcd1 (pentatricopeptide repeat domain 1): Ptcd1<tm1(KOMP)Vlcg>/Ptcd1<+> PMID:28835921
- Pzp2: Pzp<tm1Vln>/Pzp<tm1Vln> PMID:7544347
- Rbl1: Rbl1<tm1Mru>/Rbl1<tm1Mru> PMID:16271529
- Rgn: Rgn<tm1Aish>/Y PMID:14975739
- Rtn4rl1 (reticulon 4 receptor-like 1): Rtn4rl1<Gt(OST188035)Lex>/Rtn4rl1<Gt(OST188035)Lex>
- Samd4: Samd4<m1Btlr>/Samd4<m1Btlr> PMID:24799716
- Scg5: Scg5<tm1Led>/Scg5<tm1Led> PMID:10089884
- Sec61a1: Sec61a1<m1Gek>/Sec61a1<m1Gek> PMID:19934005
- Sidt2: Sidt2<tm1.1Hzha>/Sidt2<tm1.1Hzha> PMID:27233614
- Sirpa (signal-regulatory protein alpha): Sirpa<tm1Nog>/Sirpa<tm1Nog> PMID:12167615
- Sirt7: Sirt7<tm1Fwa>/Sirt7<tm1Fwa> PMID:24210820
- Slc22a5: Slc22a5<jvs>/Slc22a5<jvs> PMID:1996978
- Slc25a13: Slc25a13<tm1Lct>/Slc25a13<tm1Lct> PMID:17591776
- Slc25a17: Slc25a17<Gt(XB686)Byg>/Slc25a17<Gt(XB686)Byg> PMID:32266253
- Slc2a4: Slc2a4<tm1Mch>/Slc2a4<+> PMID:9334720
- Slc5a10: Slc5a10<tm1Csk>/Slc5a10<tm1Csk> PMID:23451068
- Sln: Sln<tm1Peri>/Sln<tm1Peri> PMID:22961106
- Smg1: Smg1<Gt(AG0297)Wtsi>/Smg1<+> PMID:23277562
- Snap25: Snap25<tm1.1Bark>/Snap25<tm1.1Bark> PMID:26195742
- Socs1: Socs1<tm1Wehi>/Socs1<tm1Wehi> PMID:10490099
- Sod1: Sod1<tm1Cep>/Sod1<tm1Cep> PMID:11493445
- Sod2: Sod2<tm1Cje>/Sod2<tm1Cje> PMID:7493016; Sod2<tm1Cje>/Sod2<tm1Cje> PMID:9462746; Sod2<tm1Cje>/Sod2<tm1Cje> PMID:11677043
- Steap4: Steap4<tm1Dgen>/Steap4<tm1Dgen> PMID:17482547
- Sugct: Sugct<tm1.2Kald>/Sugct<tm1.2Kald> PMID:31722069
- Terf2ip: Terf2ip<tm1.2Tdl>/Terf2ip<tm1.2Tdl> PMID:23791522
- Them5: Them5<tm1Hem>/Them5<tm1Hem> PMID:22586271
- Tiparp: Tiparp<Gt(ROSA)79Sor>/Tiparp<Gt(ROSA)79Sor> PMID:25975270
- Tlr2: Tlr2<tm1Aki>/Tlr2<tm1Aki> PMID:19841034
- Tlr5: Tlr5<tm1Flv>/Tlr5<tm1Flv> PMID:20203013
- Tm6sf2 (transmembrane 6 superfamily member 2): Tm6sf2<tm1a(KOMP)Wtsi>/Tm6sf2<tm1a(KOMP)Wtsi> PMID:27013658
- Tnf: Lta/Tnf<tm1Eug>/Lta/Tnf<tm1Eug> PMID:16406654
- Trim37: Trim37<Gt(RRO307)Byg>/Trim37<Gt(RRO307)Byg> PMID:27044324
- Trp53: Trp53<tm1.2Awbr>/Trp53<tm1.2Awbr> PMID:21411755; Trp53<tm1.2Awbr>/Trp53<+> PMID:21411755
- Trp53inp1: Trp53inp1<tm1Acar>/Trp53inp1<tm1Acar> PMID:25828351
- Tub: Tub<tub>/Tub<tub>
- Txnip: Txnip<tm1Jjy>/Txnip<tm1Jjy> PMID:16254043
- Tysnd1: Tysnd1<tm1.1Arte>/Tysnd1<tm1.1Arte> PMID:23459139
- Uros: Uros<tm1Cged>/Uros<tm1Cged> PMID:16314073
- Vhl: Vhl<tm1.1Jae>/Vhl<+> PMID:11171994
- Wdfy2: Wdfy2<tm1.1Wgz>/Wdfy2<tm1.1Wgz> PMID:32641353
- Zfp14: Zfp14<tm1Xch>/Zfp14<tm1Xch> PMID:36349645; Zfp14<tm1Xch>/Zfp14<+> PMID:36349645
- Zfp871: Zfp871<tm1a(EUCOMM)Wtsi>/Zfp871<+> PMID:34257081

Further genes annotated to more specific terms (32):
- Gt(ROSA)26Sor (gene trap ROSA 26, Philippe Soriano)
- Pex1 (peroxisomal biogenesis factor 1)
- Wdr11 (WD repeat domain 11)
- Pitpna (phosphatidylinositol transfer protein, alpha)
- Opa3 (optic atrophy 3)
- Bcs1l (BCS1 homolog, ubiquinol-cytochrome c reductase complex chaperone)
- Ptger4 (prostaglandin E receptor 4 (subtype EP4))
- Sesn2 (sestrin 2)
- Ahr (aryl-hydrocarbon receptor)
- Bco2 (beta-carotene oxygenase 2)
- Decr1 (2,4-dienoyl CoA reductase 1, mitochondrial)
- Mat1a (methionine adenosyltransferase 1A)
- Serpinc1 (serine (or cysteine) peptidase inhibitor, clade C (antithrombin), member 1)
- Acox1 (acyl-Coenzyme A oxidase 1, palmitoyl)
- Macroh2a1 (macroH2A.1 histone)
- Abca1 (ATP-binding cassette, sub-family A member 1)
- Pex13 (peroxisomal biogenesis factor 13)
- Leap2 (liver-expressed antimicrobial peptide 2)
- Cthrc1 (collagen triple helix repeat containing 1)
- Acad8 (acyl-Coenzyme A dehydrogenase family, member 8)
- Lactb2 (lactamase, beta 2)
- Adck2 (aarF domain containing kinase 2)
- Adcyap1 (adenylate cyclase activating polypeptide 1)
- Acadm (acyl-Coenzyme A dehydrogenase, medium chain)
- Mthfr (methylenetetrahydrofolate reductase)
- Bco1 (beta-carotene oxygenase 1)
- Phyh (phytanoyl-CoA hydroxylase)
- Sirt3 (sirtuin 3)
- Iars1 (isoleucyl-tRNA synthetase 1)
- Fgl1 (fibrinogen-like protein 1)
- Hint2 (histidine triad nucleotide binding protein 2)
- Nfe2l2 (nuclear factor, erythroid derived 2, like 2)

Identifier: MP:0002628
Synonyms: fatty liver; hepatosteatosis; liver adiposis; liver steatosis
Parent terms: is a abnormal liver morphology
Child terms with annotated genes: macrovesicular hepatic steatosis (36); microvesicular hepatic steatosis (34)
